Set: mitotic spindle assembly (GO:0090307)
Species: Drosophila melanogaster
Database: FlyEnrichr library GO Biological Process 2018
Set type: genes annotated to a Gene Ontology biological process

Genes (33):
BuGZ, Cdc14, CG32318, CG9286, chb, DCTN1-p150, Det, Diap1, Diap2, Grip128, Grip163, Grip75, Grip84, Grip91, Klp61F, mgr, Mob4, msd5, mst, ncd, Non1, Non2, Non3, Ns1, pav,
pont, sau, ssp6, ssp7, t-Grip84, t-Grip91, Vhl, Vps33B
